Abnormal reproductive system morphology
Homo sapiens, Human Phenotype Ontology gene annotations

A structural or developmental anomaly of any of the tissues involved in the genital system.

Identifier: HP:0012243
Synonyms: Abnormal genital system morphology
Parent terms: is a Abnormality of the genital system
Child terms with annotated genes: Abnormal external genitalia morphology (1212); Abnormal internal genitalia (576); Genital tract atresia (20); Genital ulcers (19); Anteriorly displaced genitalia (1); Abnormality of the female genitalia (591); Abnormality of the male genitalia (1220); Abnormal sex determination (21); Abnormal germ cell morphology (77)
Further genes annotated only to more specific terms: 1474

Genes with this phenotype in their diseases (5):
- BTNL2 (butyrophilin like 2): Sarcoidosis (ORPHA:797, occasional)
- HLA-DRB1 (major histocompatibility complex, class II, DR beta 1): Sarcoidosis (ORPHA:797, occasional)
- LRPPRC (leucine rich pentatricopeptide repeat containing): Congenital lactic acidosis, Saguenay-Lac-Saint-Jean type (ORPHA:70472, occasional)
- MEGF8 (multiple EGF like domains 8): Carpenter syndrome (ORPHA:65759, frequent)
- RAB23 (RAB23, member RAS oncogene family): Carpenter syndrome (ORPHA:65759, frequent)
